microRNA set: Hoxa9
Species: Mus musculus
Database: miEAA, miRTarBase mature

microRNAs (3):
mmu-miR-145a-5p, mmu-let-7a-5p, mmu-miR-126a-3p
